Organism: Homo sapiens
Source: Enrichr library Jensen TISSUES
Set type: genes or proteins expressed in a tissue or cell type
Resource: http://tissues.jensenlab.org/

Genes (12):
- A2ABN6
- CSPP1 (centrosome and spindle pole associated protein 1)
- DERA (deoxyribose-phosphate aldolase)
- MT-TF (mitochondrially encoded tRNA phenylalanine)
- MT-TG (mitochondrially encoded tRNA glycine)
- MT-TH (mitochondrially encoded tRNA histidine)
- MT-TT (mitochondrially encoded tRNA threonine)
- NRSN1 (neurensin 1)
- NUBP2 (NUBP iron-sulfur cluster assembly factor 2, cytosolic)
- PYDC1 (pyrin domain containing 1)
- SKAP2 (src kinase associated phosphoprotein 2)
- TMT1B (thiol methyltransferase 1B)

Gene list: Nectar
